# orofaciodigital syndrome III

Organism: Rattus norvegicus
Source: Rat Genome Database disease ontology annotations
Evidence codes: ISO sequence orthology

An orofaciodigital syndrome that is characterized by dysmorphic facies and severe intellectual deficits, and has material basis in autosomal recessive inheritance.

Genes annotated directly (1):
- Tmem231 (transmembrane protein 231): ISO from ClinVar PMID:25741868

Identifier: DOID:0060373
Synonyms: brachydactyly of the hands and feet with duplication of the first toes; brachydactyly with major proximal phalangeal shortening; OFDS III; oral-facial-digital syndrome 3; oral-facial-digital syndrome, type III; orofaciodigital syndrome 3
Parent terms: is a autosomal recessive disease; is a orofaciodigital syndrome
